growth hormone insensitivity syndrome with immune dysregulation 1
Danio rerio, Alliance of Genome Resources disease annotations

A syndrome that is characterized by short stature due to insensitivity to growth hormone and that has material basis in homozygous mutation in the STAT5B gene on chromosome 17q21.

Identifier: DOID:0080836
Synonyms: GHISID1; growth hormone insensitivity due to postreceptor defect; growth hormone insensitivity syndrome with immune dysregulation 1, autosomal recessive; growth hormone insensitivity with immune dysregulation 1; growth hormone insensitivity with immune dysregulation 1, autosomal recessive; growth hormone insensitivity with immunodeficiency
Parent terms: is a autosomal recessive disease; is a Growth Hormone Insensitivity with Immune Dysregulation
Evidence codes: IEA electronic annotation; TAS traceable author statement

Associated genes (2):
- stat5a (signal transducer and activator of transcription 5a): implicated, TAS (mdu022) PMID:36995466 | implicated via orthology, IEA based on STAT5B (Hsa)
- stat5b (signal transducer and activator of transcription 5b): implicated via orthology, IEA based on STAT5B (Hsa)
